Transcription factor: TEC1 (Tec1p)
Species: Saccharomyces cerevisiae
Database: TFLink, small-scale evidence

Targets (9):
- FLO11 (Flo11p): array technology/partial DNA sequence identification by hybridization,chromatin immunoprecipitation array,chromatin immunoprecipitation assay,fluorescence microscopy,northern blot,quantitative reverse transcription pcr,reverse transcription pcr,tag visualisation by enzyme assay,tag visualisation by fluorescence [Yeastract]; PMID 20118212, 12492858, 15466424, 20385592, 23067114, 10064592 and 13 more
- FLO1 (flocculin FLO1): array technology/partial DNA sequence identification by hybridization,chromatin immunoprecipitation array,reverse transcription pcr [Yeastract]; PMID 18001350, 10535956, 17638031, 24170807
- IME1 (transcription factor IME1): chromatin immunoprecipitation array,synthetic genetic analysis [Yeastract]; PMID 24170807, 17638031, 24236068
- MSB2 (Msb2p): array technology/partial DNA sequence identification by hybridization,chromatin immunoprecipitation array,quantitative reverse transcription pcr [Yeastract]; PMID 20118212, 15343339, 17638031, 20333241, 12732146, 24170807 and 2 more
- CLN1 (cyclin CLN1): array technology/partial DNA sequence identification by hybridization,chromatin immunoprecipitation array,chromatin immunoprecipitation assay,northern blot [Yeastract]; PMID 20118212, 19218425, 10535956, 17638031, 21840851, 20385592 and 3 more
- FLO10 (Flo10p): array technology/partial DNA sequence identification by hybridization,northern blot [Yeastract]; PMID 24170807, 20385592, 15016375
- PGU1 (endo-polygalacturonase): array technology/partial DNA sequence identification by hybridization,chromatin immunoprecipitation assay,genetic interference,tag visualisation by enzyme assay [Yeastract]; PMID 20118212, 19840115, 19218425, 10535956, 12455687, 24170807
- TEC1 (Tec1p): array technology/partial DNA sequence identification by hybridization,chromatin immunoprecipitation array,footprinting [Yeastract]; PMID 9036858, 15343339, 10535956, 20385592, 17638031, 12732146 and 2 more
- AQY2 (Aqy2p): array technology/partial DNA sequence identification by hybridization,chromatin immunoprecipitation array,tag visualisation by enzyme assay [Yeastract]; PMID 20118212, 17638031, 24170807, 19889095
